Organism: Mus musculus
Source: Mouse Genome Informatics, Mammalian Phenotype annotations of single-gene genotypes

Genes whose perturbation gives this phenotype (32):
- Tecpr2 (tectonin beta-propeller repeat containing 2): Tecpr2<em1(IMPC)J>/Tecpr2<em1(IMPC)J>
- tmgc38: tmgc38/tmgc38
- Npc1 (NPC intracellular cholesterol transporter 1): Npc1<tm1Tacf>/Npc1<tm1Tacf> PMID:28167839
- Dclk1 (doublecortin-like kinase 1): dcl/dcl
- Tac1 (tachykinin 1): Tac1<tm1Pig>/Tac1<tm1Pig> PMID:9482938
- Ednrb (endothelin receptor type B): Ednrb<tm1Ywa>/Ednrb<tm1Ywa> PMID:10496965; Ednrb<tm1Ywa>/Ednrb<+> PMID:10496965
- Htr3a (5-hydroxytryptamine (serotonin) receptor 3A): Htr3a<em1.1(IMPC)J>/Htr3a<em1.1(IMPC)J>
- Osm (oncostatin M): Osm<tm1Ymo>/Osm<tm1Ymo> PMID:14985435
- Trim2 (tripartite motif-containing 2): Trim2<em1(IMPC)Bay>/Trim2<em1(IMPC)Bay>
- Ptprz1 (protein tyrosine phosphatase receptor type Z, polypeptide 1): Ptprz1<tm1Vlcg>/Ptprz1<tm1Vlcg> PMID:19428613
- Ngf (nerve growth factor): Ngf<tm1Gne>/Ngf<tm1Gne> PMID:8137419
- Adora2a (adenosine A2a receptor): Adora2a<tm1Map>/Adora2a<tm1Map> PMID:9262401
- Cp (ceruloplasmin): Cp<tm1b(KOMP)Wtsi>/Cp<tm1b(KOMP)Wtsi>
- Mgll (monoglyceride lipase): Mgll<Gt(OST113734)Lex>/Mgll<Gt(OST113734)Lex> PMID:20729846
- Scn9a (sodium channel, voltage-gated, type IX, alpha): Scn9a<tm1Dgen>/Scn9a<tm1Dgen> PMID:25188265
- Trpa1 (transient receptor potential cation channel, subfamily A, member 1): Trpa1<tm2.1Kykw>/Trpa1<tm2.1Kykw>
- Trpv1 (transient receptor potential cation channel, subfamily V, member 1): Trpv1<tm1Jul>/Trpv1<tm1Jul> PMID:10764638
- Agtr2 (angiotensin II receptor, type 2): Agtr2<tm1Tin>/Y PMID:7477267
- Mmp16 (matrix metallopeptidase 16): Mmp16<tm1b(EUCOMM)Wtsi>/Mmp16<tm1b(EUCOMM)Wtsi>
- Kcnip3 (Kv channel interacting protein 3, calsenilin): Kcnip3<tm1Pngr>/Kcnip3<tm1Pngr> PMID:11792319
- Bdkrb1 (bradykinin receptor, beta 1): Bdkrb1<tm1Bdr>/Bdkrb1<tm1Bdr> PMID:10859349
- Mir34a (microRNA 34a): Mir34a<tm1.2Arte>/Mir34a<tm1.2Arte> PMID:25348795
- Oxa1l (oxidase assembly 1-like): Oxa1l<em1(IMPC)Bay>/Oxa1l<+>
- Ralbp1 (ralA binding protein 1): Ralbp1<Gt(OST359995)Lex>/Ralbp1<Gt(OST359995)Lex>
- Gria1 (glutamate receptor, ionotropic, AMPA1 (alpha 1)): Gria1<em1(IMPC)H>/Gria1<em1(IMPC)H>
- Prokr1 (prokineticin receptor 1): Prokr1<tm1Lex>/Prokr1<tm1Lex> PMID:16793879
- Mmp9 (matrix metallopeptidase 9): Mmp9<tm1Tvu>/Mmp9<tm1Tvu> PMID:18264108
- Cnr1 (cannabinoid receptor 1): Cnr1<tm1Zim>/Cnr1<tm1Zim> PMID:10318961
- Scn10a (sodium channel, voltage-gated, type X, alpha): Scn10a<tm1Jwo>/Scn10a<tm1Jwo> PMID:10448219
- Mir29a (microRNA 29a): Mir29a<em1Smoc>/Mir29a<em1Smoc> PMID:30827505
- Dtnbp1 (dystrobrevin binding protein 1): Dtnbp1<sdy>/Dtnbp1<sdy> PMID:18984010; Dtnbp1<sdy>/Dtnbp1<+> PMID:18984010
- Map4k5 (mitogen-activated protein kinase kinase kinase kinase 5): Map4k5<Gt(OST218153)Lex>/Map4k5<Gt(OST218153)Lex>

Further genes annotated to more specific terms (141):
Gt(ROSA)26Sor, P2rx3, Retreg1, Nav2, Whrn, Clp1, Zfhx2, Pomk, Atpsckmt, Ntrk1, Gria4, Marveld1, Slc5a7, Asic3, Stoml3, Bbs2, Nf2, Shank3, Fxr2, Trpm8, Cpe, Hpcal4, Uchl1, Git2, Nmur2,
Calca, Madd, Gena200, Kif1a, Gria3, Stmn2, Trpv4, Arid1b, Gabbr1, Esr1, Prkar1b, Lpcat2, Tlr4, Myt1l, Hoxb8, Clcn6, Npepps, Adcy1, Slc6a2, Htr1f, Ptgs1, Tafa4, Lep, Hdac4, Mecp2,
Ctsc, Cdk5r1, Lpar5, Vwa1, Ucp2, Frzb, Gpr3, Kcna6, Dhtkd1, P2rx6, 9430015G10Rik, Hmgn3, Il10, Spp1, Mrgprd, Hoxd1, Abcc4, Grk5, Cdca8, Ptgir, Hoxb13, Bbs4, Slc33a1, Tmem87a, Trpv3,
Capn7, Kmt2d, Kmt5b, Pirt, Tmprss9, Trpm3, Zfp106, Ireb2, Trpc6, Prlhr, Faah, Ptger1, Slc12a5, Cacna1b, Grik5, Htr7, Sod1, Tpp1, Bambi, Ndufs4, Rab18, Tafa1, Adcy8, Ighmbp2, Cacna2d3,
Lgals1, Pcsk2, Tsc1, Mcph1, Atp1a3, Cckbr, Gbx1, Rnf170, Fmr1, Oprm1, Prx, Usp14, Nfkb1, Tacr1, Rapgefl1, Trim23, Cfap276, Tshz3, Lxn, Grm5, Cacna1a, Ntsr2, Eps15l1, Hdc, Ppm1f,
Rac3, Rars1, Gpr82, Hivep2, Drgx, Slc6a9, Chd7, Elp1, Smc6, Flnc, Galr2, Erbin, Ptgs2, Esr2, Ndn, Grik1

Phenotype: hypoalgesia
decreased sensitivity to painful stimuli; can be due to chemical intervention, neuropathies or due to damage to soft tissue containing nociceptors or injury to a peripheral nerve; it can be primary (at the site of the injury) or secondary (in the surrounding undamaged area)
Identifier: MP:0003043
Synonyms: increased pain threshold
Parent terms: is a abnormal pain threshold
Child terms with annotated genes: increased thermal nociceptive threshold (109); hyporesponsive to tactile stimuli (47); increased chemical nociceptive threshold (29); increased mechanical nociceptive threshold (8)
